Organism: Homo sapiens
Source: Enrichr library PFOCR Pathways 2023
Set type: genes read from a pathway figure of a published paper
Resource: https://pfocr.wikipathways.org/

Genes (20):
HRAS, PLCG1, HSD3B6, GRB2, HSD3B2, HSD3B1, BAX, GHRH, NGFR, GSK3B, GAB1, MAP2K7, BDNF, TRAF6, PSMD9, HSD3B3, CAT, MAP3K5, YY1, RAC1

Gene list: PMC3359641 F3
Study: PMC3359641
